Lysinibacillus sphaericus: curated Gene Ontology annotations
Source: UniProt-GOA
Evidence codes: EXP inferred from experiment; IDA direct assay; ISS sequence or structural similarity

6-carboxyhexanoate-CoA ligase activity (molecular function, GO:0042410)
- bioW (6-carboxyhexanoate--CoA ligase): enables, IDA PMID:1445232

ATP binding (molecular function, GO:0005524)
- bioW: enables, IDA PMID:1445232

D-alanine:2-oxoglutarate transaminase activity (molecular function, GO:0047810)
- dat (D-alanine aminotransferase): enables, ISS

L-alanine dehydrogenase (NAD+) activity (molecular function, GO:0000286)
- ald (Alanine dehydrogenase): enables, IDA PMID:488097

L-phenylalanine dehydrogenase (NAD+) activity (molecular function, GO:0050175)
- pdh (Phenylalanine dehydrogenase): enables, EXP PMID:2838396

N-acetylglucosamine-6-phosphate deacetylase activity (molecular function, GO:0008448)
- nagA (N-acetylglucosamine-6-phosphate deacetylase): enables, ISS

iron ion binding (molecular function, GO:0005506)
- nagA: enables, ISS

mercury (II) reductase (NADP+) activity (molecular function, GO:0016152)
- merA (Mercuric reductase): enables, EXP PMID:28894951

penicillin amidase activity (molecular function, GO:0008953)
- P12256 (Penicillin V acylase): enables, EXP PMID:30243389; enables, EXP PMID:9009066

phosphoenolpyruvate-protein phosphotransferase activity (molecular function, GO:0008965)
- ptsI (Phosphoenolpyruvate-protein phosphotransferase): enables, ISS

protein homodimerization activity (molecular function, GO:0042803)
- nagA: enables, ISS

pyridoxal phosphate binding (molecular function, GO:0030170)
- dat: enables, ISS

D-amino acid catabolic process (biological process, GO:0019478)
- dat: involved in, ISS

L-alanine catabolic process (biological process, GO:0042853)
- ald: involved in, ISS

N-acetylglucosamine catabolic process (biological process, GO:0006046)
- nagA: involved in, ISS

biotin biosynthetic process (biological process, GO:0009102)
- bioW: involved in, IDA PMID:1445232

obsolete D-amino acid biosynthetic process (biological process, GO:0046437)
- dat: involved in, ISS

cytoplasm (cellular component, GO:0005737)
- ald: located in, ISS

cytosol (cellular component, GO:0005829)
- ald: located in, ISS
